ROCK2 (Homo sapiens): relations recorded in curated interaction databases

ROCK2 interacts with ABCC6 (BioGRID) [PMID 29704455]; ACTB (BioGRID/HPRD) [PMID 9463375, 35831314]; ADD1 (BioGRID) [PMID 35831314]; ADD2 (IntAct/BioGRID) [PMID 28514442, 33961781]; AHR (BioGRID) [PMID 33961781]; AKAP13 (IntAct/BioGRID) [PMID 32707033]; ANKRD49 (BioGRID) [PMID 33961781]; APEX1 (BioGRID) [PMID 28986522]; APP (IntAct) [PMID 32814053]; ARF6 (BioGRID) [PMID 34079125]; BATF (IntAct) [PMID 30413785]; BBS1 (BioGRID) [PMID 33961781]; BCL6 (IntAct) [PMID 30413785]; BCL9L (IntAct) [PMID 30413785]; BMI1 (IntAct) [PMID 34316702]; BRCA2 (BioGRID) [PMID 21084279]; CDC5L (IntAct/BioGRID) [PMID 20467437]; CDH1 (BioGRID) [PMID 35831314]; CDKN3 (BioGRID) [PMID 24704824]; CFTR (IntAct) [PMID 36012204]; CHUK (IntAct) [PMID 12730857]; CLTB (IntAct/BioGRID) [PMID 32707033]; CORO1C (BioGRID) [PMID 35831314]; CUL3 (BioGRID) [PMID 35563538]; CXCR5 (IntAct) [PMID 30413785].
ROCK2 interacts with CYFIP1 (BioGRID/HPRD) [PMID 9463375, 35831314]; CYLD (BioGRID) [PMID 27591049]; DCAF15 (BioGRID) [PMID 31452512]; DEFA1 (IntAct) [PMID 32707033]; DEFA1B (IntAct) [PMID 32707033]; DFFA (BioGRID) [PMID 35831314]; DNAJB11 (IntAct/BioGRID) [PMID 26186194, 28514442, 33961781, 35831314]; DNAJC3 (BioGRID) [PMID 35831314]; DNAJC8 (BioGRID) [PMID 33961781]; DNM1 (HPRD) [PMID 9463375]; DUSP16 (BioGRID) [PMID 33961781]; EFL1 (BioGRID) [PMID 35831314]; EFTUD2 (BioGRID) [PMID 28515276]; EGFL7 (BioGRID) [PMID 33961781]; EGFR (IntAct/BioGRID) [PMID 35384245]; ELAVL1 (BioGRID) [PMID 19322201]; EP300 (IntAct/BioGRID) [PMID 30413785, 33742100]; FBXO2 (BioGRID) [PMID 33961781]; FBXO42 (IntAct/BioGRID) [PMID 28514442, 33961781]; FGFR1 (IntAct/BioGRID) [PMID 35384245]; FLOT2 (IntAct) [PMID 22056876]; GJA1 (BioGRID) [PMID 34079125]; GNAQ (IntAct) [PMID 22056876]; GOLGA8G (BioGRID) [PMID 33961781]; GPHN (BioGRID) [PMID 22863883].
ROCK2 interacts with H2BC21 (IntAct/BioGRID) [PMID 30021884]; HNRNPCL2 (IntAct/BioGRID) [PMID 30021884]; HRAS (BioGRID) [PMID 30442766]; HSPA8 (BioGRID/HPRD) [PMID 9463375, 32687490, 35831314]; HTRA3 (BioGRID) [PMID 33961781]; HULC (BioGRID) [PMID 32572027]; ICOS (IntAct) [PMID 30413785]; IFITM3 (BioGRID) [PMID 34709727]; IKBKE (IntAct/BioGRID) [PMID 17353931]; IRF4 (IntAct) [PMID 30413785]; JAK2 (IntAct) [PMID 30413785]; JAK3 (IntAct) [PMID 30413785]; KCNJ2 (BioGRID) [PMID 29549164]; KRAS (BioGRID) [PMID 30442766, 30639242, 34079125]; LAMP1 (IntAct/BioGRID) [PMID 29568061, 34079125]; LAMP2 (BioGRID) [PMID 34079125]; LAMP3 (BioGRID) [PMID 34079125]; LAMTOR1 (BioGRID) [PMID 34079125]; LGALS1 (BioGRID) [PMID 33961781]; LMNA (BioGRID) [PMID 22863883, 35831314]; LRPAP1 (IntAct/BioGRID) [PMID 28514442, 33961781]; LRRK2 (IntAct) [PMID 31046837]; LURAP1 (BioGRID) [PMID 33961781]; LZTFL1 (IntAct/BioGRID) [PMID 27173435]; MAF (IntAct) [PMID 30413785].
ROCK2 interacts with MAGEC1 (BioGRID/HPRD) [PMID 17137291]; MAPRE3 (BioGRID) [PMID 34079125]; MAPT (BioGRID) [PMID 36634849]; MBP (BIND) [PMID 15797222]; MDP1 (BioGRID) [PMID 28675297]; MED17 (BioGRID) [PMID 33961781]; MILR1 (BioGRID) [PMID 33961781]; MTA2 (BioGRID) [PMID 22863883]; MYL2 (BioGRID) [PMID 25412762]; NCKAP1 (BioGRID/HPRD) [PMID 9463375, 35831314]; NCL (IntAct) [PMID 21281639]; NDC80 (BioGRID) [PMID 35831314]; NFKBIA (IntAct) [PMID 12730857]; NRAS (BioGRID) [PMID 30442766, 30639242]; NSUN2 (BioGRID) [PMID 35831314]; NTRK1 (BioGRID) [PMID 25921289]; OPTN (BioGRID) [PMID 33545068]; PDCD1 (IntAct) [PMID 30413785]; PDPK1 (IntAct/BioGRID) [PMID 31980649, 32707033]; PFDN1 (BioGRID) [PMID 33961781]; PFN2 (BioGRID/HPRD) [PMID 9463375, 35831314]; PHF5A (IntAct/BioGRID) [PMID 32707033]; PHKA2 (BioGRID) [PMID 33961781]; PLCB3 (BioGRID) [PMID 35831314]; PLCG1 (BioGRID) [PMID 35831314].
ROCK2 interacts with PLEKHA4 (BioGRID) [PMID 31091453]; POLR1C (IntAct/BioGRID) [PMID 28514442, 33961781]; PPP1R12A (HPRD) [PMID 12563012]; PPP1R14B (IntAct) [PMID 17022978]; PRKCD (IntAct) [PMID 22056876]; PRKDC (IntAct) [PMID 26175416]; PRKN (BioGRID) [PMID 35256949]; PRPH (BioGRID) [PMID 34079125]; PTPRF (BioGRID) [PMID 25458010]; RAB11A (BioGRID) [PMID 34079125, 37232246]; RAB2A (BioGRID) [PMID 34079125]; RABGEF1 (BioGRID) [PMID 22863883]; RAC1 (BioGRID) [PMID 31871319]; RAC3 (BioGRID) [PMID 31871319]; RACGAP1 (BioGRID) [PMID 26344197]; RARA (IntAct) [PMID 22056876]; RHOA (BioGRID) [PMID 11350930, 31871319]; RHOB (BioGRID) [PMID 31871319, 34079125]; RHOBTB1 (BioGRID) [PMID 31431478]; RHOC (BioGRID) [PMID 31871319]; RHOD (BioGRID) [PMID 31871319]; RHOF (BioGRID) [PMID 31871319]; RHOG (BioGRID) [PMID 31871319]; RHOH (BioGRID) [PMID 31871319]; RHOJ (BioGRID) [PMID 31871319].
ROCK2 interacts with RHOQ (BioGRID) [PMID 31871319]; ROCK1 (IntAct/BioGRID) [PMID 28514442, 33961781, 35831314]; RPL10 (BioGRID) [PMID 33961781]; RPS6KA3 (IntAct/BioGRID) [PMID 32707033, 33961781, 35271311]; RTP5 (IntAct) [PMID 30413785]; RYBP (BioGRID) [PMID 33961781]; SEC23A (BioGRID) [PMID 35831314]; SEC24A (BioGRID) [PMID 35831314]; SGK3 (IntAct/BioGRID) [PMID 32707033]; SLC39A7 (BioGRID) [PMID 33961781]; SMAD4 (BioGRID) [PMID 33961781]; SNU13 (BioGRID) [PMID 22863883]; SNW1 (IntAct/BioGRID) [PMID 20467437]; SPHK1 (IntAct) [PMID 25216046]; SPPL2B (BioGRID) [PMID 33961781]; SPRTN (BioGRID) [PMID 33961781]; STAT3 (IntAct) [PMID 30413785]; STAU1 (IntAct/HPRD) [PMID 15121898]; STK16 (IntAct/BioGRID) [PMID 17353931]; STRBP (BioGRID) [PMID 35831314]; SUV39H2 (BioGRID) [PMID 33961781]; SYN1 (HPRD) [PMID 9463375]; SYN2 (HPRD) [PMID 9463375]; TBC1D9 (BioGRID) [PMID 33961781]; TDG (BioGRID) [PMID 35831314].
ROCK2 interacts with TGOLN2 (BioGRID) [PMID 35696571]; TLN1 (BioGRID) [PMID 35831314]; TOB1 (IntAct) [PMID 30413785]; TRIM67 (BioGRID) [PMID 36215168]; TRIP4 (BioGRID) [PMID 27684187]; TXLNA (IntAct) [PMID 30413785]; TXNDC5 (BioGRID) [PMID 35831314]; TYW3 (BioGRID) [PMID 33961781]; VIRMA (BioGRID) [PMID 29507755]; WASHC2A (BioGRID) [PMID 22863883]; WASHC5 (BioGRID) [PMID 22863883]; ZBTB2 (BioGRID) [PMID 33961781]; ZNF444 (BioGRID) [PMID 33961781]; ZNF641 (BioGRID) [PMID 33961781]; ZRANB1 (BioGRID) [PMID 35944360]; ZW10 (BioGRID) [PMID 22863883].
ROCK2 is in a complex with ACTB (CORUM) [PMID 9463375]; CYFIP1 (CORUM) [PMID 9463375]; DNM1 (CORUM) [PMID 9463375]; HSPA8 (CORUM) [PMID 9463375]; NCKAP1 (CORUM) [PMID 9463375]; PFN2 (CORUM) [PMID 9463375]; SYN1 (CORUM) [PMID 9463375]; SYN2 (CORUM) [PMID 9463375].